Organism: Mus musculus
Source: Gene Ontology annotations
Aspect: biological process
Evidence codes: IBA biological aspect of ancestor; IEA electronic annotation; IMP mutant phenotype; ISO sequence orthology; ISS sequence or structural similarity; TAS traceable author statement

Genes annotated directly (9):
- Atad2b (ATPase family, AAA domain containing 2B): involved in, IBA
- Grwd1 (glutamate-rich WD repeat containing 1): involved in, ISS; IEA; ISO
- Mpo (myeloperoxidase): involved in, ISS; IEA; ISO
- Tnp1 (transition protein 1): involved in, ISS; ISO
- H2ac25 (H2A clustered histone 25): involved in, IEA; ISO
- Atad2 (ATPase family, AAA domain containing 2): involved in, IBA
- Cebpg (CCAAT/enhancer binding protein gamma): involved in, TAS PMID:7963564
- H2bc1 (H2B clustered histone 1): involved in, IMP PMID:23884607
- Ssrp1 (structure specific recognition protein 1): involved in, IEA; ISO

Genes annotated directly: involved in, ISO (11):
- Arid1a (AT-rich interaction domain 1A)
- Arid2 (AT-rich interaction domain 2)
- Smarca4 (SWI/SNF related, matrix associated, actin dependent regulator of chromatin, subfamily a, member 4)
- Smarcb1 (SWI/SNF related BAF chromatin remodeling complex subunit B1)
- Smarcc1 (SWI/SNF related BAF chromatin remodeling complex subunit C1)
- Smarcc2 (SWI/SNF related BAF chromatin remodeling complex subunit C2)
- Smarcd1 (SWI/SNF related BAF chromatin remodeling complex subunit D1)
- Smarcd2 (SWI/SNF related BAF chromatin remodeling complex subunit D2)
- Smarcd3 (SWI/SNF related BAF chromatin remodeling complex subunit D3)
- Smarce1 (SWI/SNF related BAF chromatin remodeling complex subunit E1)
- Supt16 (SPT16, facilitates chromatin remodeling subunit)

GO term: nucleosome disassembly
The controlled breakdown of nucleosomes, the beadlike structural units of eukaryotic chromatin composed of histones and DNA.
Identifier: GO:0006337
Parent terms: is a protein-DNA complex disassembly; is a nucleosome organization
